# cellular response to pH

Organism: Caenorhabditis elegans
Source: Gene Ontology annotations
Aspect: biological process
Evidence codes: ISS sequence or structural similarity

Any process that results in a change in state or activity of a cell (in terms of movement, secretion, enzyme production, gene expression, etc.) as a result of a pH stimulus. pH is a measure of the acidity or basicity of an aqueous solution.

Genes annotated directly (1):
- asic-1 (Degenerin-like protein asic-1): involved in, ISS

Further genes annotated to more specific terms (1):
- gcy-9 (Receptor-type guanylate cyclase gcy-9)

Identifier: GO:0071467
Parent terms: is a response to pH; is a cellular response to abiotic stimulus
Child terms with annotated genes: cellular response to acidic pH (1)
